16151515-TableS5
Homo sapiens, Harmonizome dataset GeneSigDB Published Gene Signatures

Study: PMID:16151515
Link: http://genesigdb.org/genesigdb/signaturedetail.jsp?signatureId=16151515-TableS5
Set type: PubMedID
Association: gene-PubMedID associations by PubMedID of publication reporting gene signature
Measurement: association by data aggregation

Genes (18):
- ATP1B1 (ATPase Na+/K+ transporting subunit beta 1)
- BLNK (B cell linker)
- CCL3 (C-C motif chemokine ligand 3)
- CCR7 (C-C motif chemokine receptor 7)
- CCR9 (C-C motif chemokine receptor 9)
- CNN3 (calponin 3)
- DTX4 (deltex E3 ubiquitin ligase 4)
- LCK (LCK proto-oncogene, Src family tyrosine kinase)
- LPAR1 (lysophosphatidic acid receptor 1)
- MPEG1 (macrophage expressed 1)
- MRPS7 (mitochondrial ribosomal protein S7)
- MSRB3 (methionine sulfoxide reductase B3)
- NOTCH1 (notch receptor 1)
- PTGER2 (prostaglandin E receptor 2)
- RAG2 (recombination activating 2)
- SATB1 (SATB homeobox 1)
- SDC1 (syndecan 1)
- ST6GAL1 (ST6 beta-galactoside alpha-2,6-sialyltransferase 1)
